yzfA iModulon
Escherichia coli K-12 MG1655, iModulonDB, dataset modulome

Function: Unknown
Category: Unknown
Method: independent component analysis of an RNA expression compendium
Expression variance explained: 0.06%

Member genes:
- mbiA (b0012): uncharacterized protein MbiA
- yqgD (b2941): DUF2684 domain-containing protein YqgD [Function unknown]
- yzcX (b3808): protein YzcX
- yzfA (b4223): putative YjfA
- ymgM (b4740): protein YmgM
